# hsa-miR-4659b-5p

Organism: Homo sapiens
Source: Harmonizome dataset TargetScan Predicted Conserved microRNA Targets
Set type: microRNA
Association: target gene-microRNA associations predicted using conserved miRNA seed sequences
Measurement: association by computational motif search

Genes (224):
MIB1, BZW1, SLF1, GRPEL2, CCDC82, SAMD12, CLASP1, WIPI1, SMG1, NSUN7, RAD51D, CERS2, SPRY3, RBMS2, DBN1, ATF7, ATPSCKMT, ABHD13, TM4SF20, RBM47, AGK, CYRIB, SOX2, RAD23B, FAM177B,
ENHO, FMNL2, SEMA3A, VGLL3, TTC19, CLPB, FRS2, GAS2L1, KCTD15, ZMAT3, SOX11, FGF23, LRRC15, DNAJB12, NONO, EML4, DEK, NAPB, TBC1D32, CDK14, LMO4, SLITRK3, ST8SIA2, ICE2, HIPK3,
RBM24, CKAP5, UBE2G1, CAVIN4, RAB6A, JMY, UGCG, CHMP2B, KLHL12, KCNB2, ELMOD1, GPR22, SNX11, UBN1, C18orf63, BTG1, VAPA, RBMS3, CAMTA1, TUSC3, RYBP, LENG9, RABGEF1, RNASE13, TCF4,
CAMSAP2, ETF1, PLPPR5, BNC2, FHIP2B, RASSF3, SPRED1, GLYR1, SMG7, RAB5B, SGTB, CACNG3, LIMCH1, OSGIN2, DPYSL2, AFF4, HNRNPUL1, ARK2C, SRF, RNF170, TENM2, ATXN7L1, PTF1A, DLEU7, BLTP3A,
ADARB2, RUNX1, PHC3, SOCS3, CALD1, BRINP3, NMNAT2, CEP41, ARHGEF7, PPP1R16B, PPP1CB, ANKRD17, SS18, CSNK1G1, CEP350, THAP10, MAML1, CD47, USP9X, GPX6, BDNF, LRRC7, FKBP7, RFX1, USP34,
RRAGD, PANK3, COPS2, LSM12, VLDLR, KCNIP3, CDH6, ZIC4, MTURN, TRA2B, SALL1, BACH1, ANTXR1, SLC25A53, SERTM1, MED13L, MAF, MRTFB, GPR61, COLGALT2, APBB2, PMEPA1, SPOPL, ADAMTS17, VEPH1,
TRIM13, DUSP4, ANKRD50, DOK6, CDC14B, JPH3, FAM135B, GOSR2, CCDC88A, NFIB, IPO9, DOC2A, KLF12, FZD3, MED13, SYNCRIP, FTO, IL6R, CHTF8, ZSWIM6, CNBP, IRS2, PCDH19, MEGF9, ZIC1,
TNRC6B, FGF9, ERG, MTDH, FGD1, ADD1, TMEM26, NEUROD2, RGS14, EBF1, SLC1A2, EPM2AIP1, TPRG1, JADE1, SERTAD2, KCNN3, LBH, CFL2, SLC9A1, GID4, HMGCLL1, NTRK3, NFYA, DNAL1, PCDH17,
KCNK10, INO80D, CCNJ, SREK1IP1, LGALS8, EIF5A2, BRWD3, KIAA0040, MR1, RALGPS1, TMEM135, SHANK2, HIPK2, CALN1, TENM4, TAOK1, QKI, SEZ6L, SCN4B, LRP6, SYT2, KY, SDK2, CBL

Link: http://www.targetscan.org/cgi-bin/targetscan/vert_70/targetscan.cgi?mirg=hsa-miR-4659b-5p
